GO term: actin lateral binding
Species: Candidozyma auris
Database: Gene Ontology annotations
Description: Binding to an actin filament along its length.
Identifier: GO:0003786
Parent terms: is a actin filament binding
Aspect: molecular function
Evidence codes: IEA electronic annotation

Genes annotated directly (1):
- B9J08_002987: enables, IEA
